# FAM83A

Organism: Homo sapiens
Source: miEAA, miRTarBase mature

microRNAs (5):
hsa-miR-486-3p, hsa-miR-5090, hsa-miR-6775-5p, hsa-miR-6777-3p, hsa-miR-6784-5p
